Organism: Homo sapiens
Source: Harmonizome dataset GAD Gene-Disease Associations
Set type: disease
Association: gene-disease associations curated from genetic association studies
Measurement: genetic association by data aggregation from genome-wide association and other genetic association studies

Genes (19):
MYL2, TNNT2, ACE, AGT, CSRP3, MYL3, ACTC1, TPM1, IRX4, AGTR1, ACTN2, LDB3, TNNI3, CMA1, VCL, TCAP, MYH7, MYBPC3, CYP11B2

Set: cardiomyopathy, hypertrophic
